Organism: Homo sapiens
Source: Enrichr library PFOCR Pathways 2023
Set type: genes read from a pathway figure of a published paper
Resource: https://pfocr.wikipathways.org/

Genes (9):
AKT2, EGFR, ERBB4, GNAS, KIT, KRAS, MYC, NGF, SMO

Gene list: PMC4307189 F2
Study: PMC4307189
